# nuclear lamina

Organism: Arabidopsis thaliana
Source: Gene Ontology annotations
Aspect: cellular component
Evidence codes: IBA biological aspect of ancestor; IDA direct assay; IEA electronic annotation

The fibrous, electron-dense layer lying on the nucleoplasmic side of the inner membrane of a cell nucleus, composed of lamin filaments. The polypeptides of the lamina are thought to be concerned in the dissolution of the nuclear envelope and its re-formation during mitosis. The lamina is composed of lamin A and lamin C filaments cross-linked into an orthogonal lattice, which is attached via lamin B to the inner nuclear membrane through interactions with a lamin B receptor, an IFAP, in the membrane.

Genes annotated directly (4):
- LINC4 (branched-chain amino acid aminotransferase 5 / branched-chain amino acid transaminase 5 (BCAT5);little nuclei4): is active in, IBA | located in, IDA PMID:23396599; IEA
- LINC2 (nuclear matrix constituent protein-like protein): is active in, IBA | located in, IEA
- LINC1 (little nuclei1): is active in, IBA | located in, IDA PMID:23396599; IEA
- LINC3 (little nuclei3): is active in, IBA | located in, IEA

Identifier: GO:0005652
Parent terms: is a cellular anatomical structure; part of nuclear envelope; part of nuclear periphery
